Relations of Homo sapiens TBC1D5 in MSigDB transcription factor motif sets, through Pathway Commons

TBC1D5 has its expression controlled by ARNT; ELK1; MYC; NRF1; SP1; TFCP2; ZEB1; ZNF384.